Organism: Mus musculus
Source: Mouse Genome Informatics, Mammalian Phenotype annotations of single-gene genotypes

Genes whose perturbation gives this phenotype (1):
- Hoxa13 (homeobox A13): Hoxa13<Hd>/Hoxa13<+> PMID:10210434

Phenotype: abnormal ampullary gland morphology
any structural anomaly of the paired accessory, glandular, androgen-dependent outpouchings of the proximal ductus deferens, one on each side, that produce and secrete lipids and glycogen, components of the seminal fluid; they open into the ampullae at the level of the colliculus seminalis, are lined by simple columnar epithelium with large, oval nuclei, and may be distinguished from those of the prostate as they are surrounded by a characteristic, dense, fibromuscular stroma; the epithelium forms longitudinal folds and the glands contain homogeneous, dense, eosinophilic secretions with characteristic holes that impart a Swiss cheese-like appearance
Identifier: MP:0013323
Parent terms: is a abnormal vas deferens morphology; is a abnormal male accessory sex gland morphology
